# zinc ion binding

Organism: Saccharomyces cerevisiae S288C
Source: Gene Ontology annotations
Aspect: molecular function
Evidence codes: IBA biological aspect of ancestor; IDA direct assay; IEA electronic annotation; IMP mutant phenotype; ISS sequence or structural similarity; RCA reviewed computational analysis

Binding to a zinc ion (Zn).

Genes annotated directly (588):
- AAH1: enables, IEA; RCA PMID:30358795
- AAP1 (arginine/alanine aminopeptidase): enables, IEA; RCA PMID:30358795
- ABF1 (DNA-binding protein ABF1): enables, RCA PMID:30358795
- ACE2: enables, RCA PMID:30358795
- ADA2: enables, IEA; RCA PMID:30358795
- ADH1: enables, IEA; RCA PMID:30358795
- ADH2: enables, IEA; RCA PMID:30358795
- ADH3: enables, IEA; RCA PMID:30358795
- ADH4: enables, RCA PMID:30358795
- ADH5: enables, IEA; RCA PMID:30358795
- ADH6: enables, IEA; RCA PMID:30358795
- ADH7: enables, IEA; RCA PMID:30358795
- ADR1: enables, RCA PMID:30358795
- AFG3: enables, IEA; RCA PMID:30358795
- AFT1: enables, RCA PMID:30358795
- AFT2: enables, RCA PMID:30358795
- AGE1: enables, RCA PMID:30358795
- AGE2: enables, RCA PMID:30358795
- AIR1: enables, IEA; RCA PMID:30358795
- AIR2: enables, IEA; RCA PMID:30358795
- AKR1: enables, RCA PMID:30358795
- AKR2: enables, RCA PMID:30358795
- ALA1: enables, IEA; RCA PMID:30358795
- AMD1: enables, RCA PMID:30358795
- AMS1: enables, RCA PMID:30358795
- APC11: enables, IEA; RCA PMID:30358795
- APE1: enables, IEA; RCA PMID:30358795
- APE2 (metallo-aminopeptidase): enables, IEA; RCA PMID:30358795
- APE3: enables, RCA PMID:30358795
- APE4: enables, IEA; RCA PMID:30358795
- APJ1: enables, RCA PMID:30358795
- APN1: enables, IEA; RCA PMID:30358795
- APN2: enables, IEA; RCA PMID:30358795
- ARG81: enables, IEA; RCA PMID:30358795
- ARO1 (pentafunctional protein ARO1p): enables, RCA PMID:30358795
- ARO80: enables, IEA; RCA PMID:30358795
- ARV1: enables, RCA PMID:30358795
- ASG1: enables, IEA; RCA PMID:30358795
- ASH1: enables, IEA; RCA PMID:30358795
- ASI1: enables, RCA PMID:30358795
- ASI3: enables, RCA PMID:30358795
- ASR1: enables, RCA PMID:30358795
- ATG7: enables, RCA PMID:30358795
- ATP23 (putative metalloprotease): enables, RCA PMID:30358795
- AXL1: enables, RCA PMID:30358795
- AZF1: enables, RCA PMID:30358795
- BCD1: enables, RCA PMID:30358795
- BDH1: enables, IEA; RCA PMID:30358795
- BDH2 (putative dehydrogenase BDH2): enables, IEA; RCA PMID:30358795
- BDS1: enables, RCA PMID:30358795
- BET2: enables, ISS; RCA PMID:30358795
- BIR1: enables, RCA PMID:30358795
- BRE1: enables, RCA PMID:30358795
- BRF1: enables, RCA PMID:30358795
- BUD20: enables, IEA; RCA PMID:30358795
- BYE1: enables, RCA PMID:30358795
- CAR1: enables, IDA PMID:1939179; RCA PMID:30358795
- CAT8: enables, IEA; RCA PMID:30358795
- CDC43 (protein geranylgeranyltransferase type I subunit CDC43): enables, ISS; RCA PMID:30358795
- CDD1: enables, IEA; RCA PMID:30358795
- CEP3: enables, IEA; RCA PMID:30358795
- CHA4: enables, IEA; RCA PMID:30358795
- CKB1: enables, RCA PMID:30358795
- CKB2: enables, RCA PMID:30358795
- CMR3: enables, RCA PMID:30358795
- COM2: enables, RCA PMID:30358795
- COT1 (metal cation transporter COT1): enables, RCA PMID:30358795
- COX4: enables, IDA PMID:17215247; RCA PMID:30358795
- CPS1: enables, RCA PMID:30358795
- CRS1: enables, RCA PMID:30358795
- CRS5: enables, RCA PMID:30358795
- CRZ1: enables, RCA PMID:30358795
- CST9: enables, RCA PMID:30358795
- CTH1: enables, RCA PMID:30358795
- CTI6: enables, RCA PMID:30358795
- CUP2: enables, RCA PMID:30358795
- CUZ1: enables, IEA; RCA PMID:30358795
- CWC2: enables, RCA PMID:30358795
- CWC24: enables, RCA PMID:30358795
- CYM1: enables, IDA PMID:35997162; RCA PMID:30358795
- DAL1: enables, IEA; RCA PMID:30358795
- DAL80: enables, IEA; RCA PMID:30358795
- DAL81: enables, IEA; RCA PMID:30358795
- DBF4: enables, IEA; RCA PMID:30358795
- DBR1 (RNA lariat debranching enzyme): enables, IDA PMID:35459748
- DCD1: enables, IEA; RCA PMID:30358795
- DDI2: enables, RCA PMID:30358795
- DDI3: enables, ISS; RCA PMID:30358795
- DLD1 (D-lactate dehydrogenase): enables, RCA PMID:30358795
- DMA1 (ubiquitin-conjugating protein DMA1): enables, RCA PMID:30358795
- DMA2: enables, RCA PMID:30358795
- DOA4: enables, RCA PMID:30358795
- DRN1: enables, RCA PMID:30358795
- DSD1: enables, RCA PMID:30358795
- DSS4: enables, IDA PMID:9218467; RCA PMID:30358795
- DST1: enables, IEA; RCA PMID:30358795
- DUG1: enables, RCA PMID:30358795
- DUG2: enables, RCA PMID:30358795
- DUS3: enables, RCA PMID:30358795
- ECM14 (putative metallocarboxypeptidase): enables, IEA; RCA PMID:30358795
- ECM22: enables, IEA; RCA PMID:30358795
- ECM23: enables, IEA; RCA PMID:30358795
- ECM5: enables, RCA PMID:30358795
- ECO1: enables, RCA PMID:30358795
- EDS1: enables, IEA; RCA PMID:30358795
- ELF1: enables, RCA PMID:30358795
- ENV11 (Env11p): enables, RCA PMID:30358795
- ERF2: enables, RCA PMID:30358795
- ERT1: enables, IEA; RCA PMID:30358795
- ESA1: enables, RCA PMID:30358795
- ETP1: enables, IEA; RCA PMID:30358795
- FAB1: enables, RCA PMID:30358795
- FAP1 (Fap1p): enables, IEA; RCA PMID:30358795
- FAR1: enables, RCA PMID:30358795
- FBA1 (fructose-bisphosphate aldolase FBA1): enables, IEA; IBA; RCA PMID:30358795
- FCF1: enables, RCA PMID:30358795
- FCY1: enables, IEA; RCA PMID:30358795
- FET4: enables, RCA PMID:30358795
- FMP30: enables, IEA; RCA PMID:30358795
- FOB1: enables, RCA PMID:30358795
- FOL2: enables, RCA PMID:30358795
- FZF1: enables, RCA PMID:30358795
- GAL4: enables, IEA; RCA PMID:30358795
- GAL7: enables, IEA; RCA PMID:30358795
- GAT1: enables, IEA; RCA PMID:30358795
- GAT2: enables, IEA; RCA PMID:30358795
- GAT3: enables, IEA; RCA PMID:30358795
- GAT4: enables, IEA; RCA PMID:30358795
- GCS1: enables, RCA PMID:30358795
- GET3: enables, RCA PMID:30358795
- GIS1: enables, RCA PMID:30358795
- GIS2: enables, IEA; RCA PMID:30358795
- GLN3: enables, IEA; RCA PMID:30358795
- GLN4: enables, RCA PMID:30358795
- GLO1: enables, RCA PMID:30358795
- GLO2: enables, RCA PMID:30358795
- GLO3: enables, RCA PMID:30358795
- GLO4: enables, RCA PMID:30358795
- GPI12: enables, RCA PMID:30358795
- GPI13: enables, RCA PMID:30358795
- GSM1: enables, IEA; RCA PMID:30358795
- GTS1: enables, RCA PMID:30358795
- GUD1: enables, IEA; IBA; RCA PMID:30358795
- GZF3: enables, IEA; RCA PMID:30358795
- HAA1: enables, RCA PMID:30358795
- HAL9: enables, IEA; RCA PMID:30358795
- HAP1: enables, IEA; RCA PMID:30358795
- HDA1: enables, RCA PMID:30358795
- HEL1: enables, IEA; RCA PMID:30358795
- HEL2: enables, RCA PMID:30358795
- HEM2: enables, IDA PMID:8973546; ISS; RCA PMID:30358795
- HFM1: enables, RCA PMID:30358795
- HIS4: enables, RCA PMID:30358795
- HIT1: enables, RCA PMID:30358795
- HNT1: enables, RCA PMID:30358795
- HNT3: enables, RCA PMID:30358795
- HO: enables, RCA PMID:30358795
- HOP1: enables, RCA PMID:30358795
- HOS1: enables, RCA PMID:30358795
- HOS2: enables, RCA PMID:30358795
- HOS3: enables, RCA PMID:30358795
- HOT13: enables, IDA PMID:18787558; IEA; IBA; RCA PMID:30358795
- HRD1 (E3 ubiquitin-protein ligase HRD1): enables, RCA PMID:30358795
- HRQ1: enables, RCA PMID:30358795
- HRT1: enables, IEA; RCA PMID:30358795
- HST1: enables, RCA PMID:30358795
- HST2: enables, RCA PMID:30358795
- HST3: enables, RCA PMID:30358795
- HST4 (NAD-dependent histone deacetylase HST4): enables, RCA PMID:30358795
- IRC20 (E3 ubiquitin-protein ligase IRC20): enables, RCA PMID:30358795
- ISM1: enables, RCA PMID:30358795
- ISU1: enables, IDA PMID:31532427
- ITT1: enables, IEA; RCA PMID:30358795
- JHD1: enables, RCA PMID:30358795
- JHD2: enables, RCA PMID:30358795
- JJJ1: enables, RCA PMID:30358795
- JJJ3 (Jjj3p): enables, RCA PMID:30358795
- KAE1: enables, RCA PMID:30358795
- KTI11: enables, IDA PMID:18021800; RCA PMID:30358795
- LAP2: enables, IEA; ISS; RCA PMID:30358795
- LAS21 (mannose-ethanolamine phosphotransferase LAS21): enables, RCA PMID:30358795
- LEE1: enables, RCA PMID:30358795
- LEU3: enables, IEA; RCA PMID:30358795
- LEU4 (2-isopropylmalate synthase LEU4): enables, RCA PMID:30358795
- LEU9: enables, RCA PMID:30358795
- LNP1 (Lnp1p): enables, RCA PMID:30358795
- LRG1: enables, RCA PMID:30358795
- LUC7: enables, RCA PMID:30358795
- LYS14: enables, IEA; RCA PMID:30358795
- LYS20 (homocitrate synthase LYS20): enables, RCA PMID:30358795
- LYS21: enables, RCA PMID:30358795
- MAC1: enables, RCA PMID:30358795
- MAG2: enables, RCA PMID:30358795
- MAL13: enables, IEA; RCA PMID:30358795
- MAL33: enables, IEA; RCA PMID:30358795
- MAP1: enables, IDA PMID:35584675; RCA PMID:30358795
- MAS1: enables, RCA PMID:30358795
- MCM10: enables, RCA PMID:30358795
- MCM2: enables, RCA PMID:30358795
- MCM4: enables, RCA PMID:30358795
- MCM5: enables, RCA PMID:30358795
- MCM6: enables, RCA PMID:30358795
- MCM7: enables, RCA PMID:30358795
- MDE1: enables, IEA; RCA PMID:30358795
- MDJ1: enables, RCA PMID:30358795
- MES1: enables, RCA PMID:30358795
- MET31: enables, RCA PMID:30358795
- MET32: enables, RCA PMID:30358795
- MET6: enables, IEA; RCA PMID:30358795
- MGS1: enables, RCA PMID:30358795
- MHT1 (S-adenosylmethionine-homocysteine S-methyltransferase MHT1): enables, IEA; RCA PMID:30358795
- MIG1: enables, RCA PMID:30358795
- MIG2: enables, RCA PMID:30358795
- MIG3: enables, RCA PMID:30358795
- MMS21 (SUMO ligase MMS21): enables, IEA; RCA PMID:30358795
- MOB1 (Mob1p): enables, RCA PMID:30358795
- MOD5: enables, RCA PMID:30358795
- MOH1: enables, RCA PMID:30358795
- MOT2: enables, RCA PMID:30358795
- MOT3: enables, RCA PMID:30358795
- MPE1: enables, IEA; RCA PMID:30358795
- MRPL32: enables, IDA PMID:21610694; RCA PMID:30358795
- MSC2: enables, RCA PMID:30358795
- MSE1: enables, IEA; RCA PMID:30358795
- MSL5: enables, IEA; RCA PMID:30358795
- MSN2: enables, RCA PMID:30358795
- MSN4: enables, RCA PMID:30358795
- MST1: enables, RCA PMID:30358795
- MTC5: enables, RCA PMID:30358795
- MUB1: enables, RCA PMID:30358795
- MXR2: enables, RCA PMID:30358795
- NAB2: enables, IEA; RCA PMID:30358795
- NAM2: enables, RCA PMID:30358795
- NAM7: enables, IEA; RCA PMID:30358795
- NCE103: enables, IEA; RCA PMID:30358795
- NCS6 (Ncs6p): enables, RCA PMID:30358795
- NEL1 (GTPase-activating protein NEL1): enables, IEA; RCA PMID:30358795
- NFI1: enables, IEA; RCA PMID:30358795
- NOB1: enables, RCA PMID:30358795
- NPL4: enables, RCA PMID:30358795
- NPP1: enables, RCA PMID:30358795
- NPP2 (nucleotide diphosphatase/phosphodiesterase NPP2): enables, RCA PMID:30358795
- NPY1: enables, RCA PMID:30358795
- NRG1: enables, RCA PMID:30358795
- NRG2 (Nrg2p): enables, RCA PMID:30358795
- NRP1: enables, RCA PMID:30358795
- NSE1: enables, RCA PMID:30358795
- NTO1: enables, RCA PMID:30358795
- OAF1: enables, IEA; RCA PMID:30358795
- OAF3: enables, IEA; RCA PMID:30358795
- OCT1: enables, RCA PMID:30358795
- OMA1: enables, RCA PMID:30358795
- OTU1: enables, RCA PMID:30358795
- PAN2: enables, RCA PMID:30358795
- PAN3: enables, RCA PMID:30358795
- PCF11: enables, RCA PMID:30358795
- PDE1: enables, RCA PMID:30358795
- PDE2: enables, RCA PMID:30358795
- PDR1: enables, IEA; RCA PMID:30358795
- PDR3: enables, IEA; RCA PMID:30358795
- PDR8: enables, IEA; RCA PMID:30358795
- PEF1: enables, IDA PMID:17640275
- PEP3: enables, RCA PMID:30358795
- PEP5: enables, RCA PMID:30358795
- PEP7: enables, RCA PMID:30358795
- PEX10: enables, IEA; RCA PMID:30358795
- PEX12: enables, IEA; RCA PMID:30358795
- PEX2: enables, IEA; RCA PMID:30358795
- PFA3: enables, RCA PMID:30358795
- PFA4: enables, RCA PMID:30358795
- PFA5: enables, RCA PMID:30358795
- PFF1: enables, RCA PMID:30358795
- PHO23: enables, RCA PMID:30358795
- PHO8: enables, RCA PMID:30358795
- PHO84: enables, RCA PMID:30358795
- PIB1: enables, RCA PMID:30358795
- PIB2: enables, RCA PMID:30358795
- PIP2: enables, IEA; RCA PMID:30358795
- PKC1: enables, RCA PMID:30358795
- PMI40 (mannose-6-phosphate isomerase PMI40): enables, IEA; RCA PMID:30358795
- PML39: enables, IEA; RCA PMID:30358795
- PMS1: enables, RCA PMID:30358795
- PNC1: enables, RCA PMID:30358795
- PNG1: enables, RCA PMID:30358795
- POL1: enables, RCA PMID:30358795
- POL2: enables, IEA; RCA PMID:30358795
- POL3: enables, RCA PMID:30358795
- PPR1: enables, IDA PMID:7843415; IEA; RCA PMID:30358795
- PRD1: enables, RCA PMID:30358795
- PRI1: enables, RCA PMID:30358795
- PRP11: enables, IEA; RCA PMID:30358795
- PRP9: enables, IEA; RCA PMID:30358795
- PSH1: enables, RCA PMID:30358795
- PSO2: enables, RCA PMID:30358795
- PUL4: enables, IEA; RCA PMID:30358795
- PUS1: enables, RCA PMID:30358795
- PUT3 (Put3p): enables, IEA; RCA PMID:30358795
- PXL1: enables, RCA PMID:30358795
- PYC1: enables, RCA PMID:30358795
- PYC2: enables, RCA PMID:30358795
- PZF1: enables, RCA PMID:30358795
- QRI7: enables, RCA PMID:30358795
- RAD14: enables, IDA PMID:8516285; RCA PMID:30358795
- RAD16 (DNA repair protein RAD16): enables, RCA PMID:30358795
- RAD18: enables, RCA PMID:30358795
- RAD30: enables, RCA PMID:30358795
- RAD5: enables, IEA; RCA PMID:30358795
- RAD50 (MRX complex DNA-binding subunit): enables, RCA PMID:30358795
- RAD54: enables, RCA PMID:30358795
- RAM1 (protein farnesyltransferase): enables, ISS; RCA PMID:30358795
- RCO1: enables, RCA PMID:30358795
- RDR1: enables, IEA; RCA PMID:30358795
- RDS1: enables, IEA; RCA PMID:30358795
- RDS2 (gluconeogenesis transcription factor RDS2): enables, IEA; RCA PMID:30358795
- RDS3 (U2 snRNP complex subunit RDS3): enables, RCA PMID:30358795
- REH1: enables, RCA PMID:30358795
- REI1: enables, IEA; RCA PMID:30358795
- RET1: enables, RCA PMID:30358795
- REV3: enables, RCA PMID:30358795
- RFA1: enables, RCA PMID:30358795
- RGA1: enables, RCA PMID:30358795
- RGA2: enables, RCA PMID:30358795
- RGM1: enables, RCA PMID:30358795
- RGT1: enables, IEA; RCA PMID:30358795
- RIB1: enables, RCA PMID:30358795
- RIB2: enables, RCA PMID:30358795
- RIM101: enables, IEA; RCA PMID:30358795
- RKR1: enables, IEA; RCA PMID:30358795
- RMD5: enables, RCA PMID:30358795
- RME1: enables, RCA PMID:30358795
- RNR2: enables, IDA PMID:11526233
- RPA12: enables, IEA; RCA PMID:30358795
- RPA135: enables, RCA PMID:30358795
- RPA190: enables, RCA PMID:30358795
- RPB10: enables, IDA PMID:1748681; IEA; IBA; RCA PMID:30358795
- RPB2: enables, RCA PMID:30358795
- RPB3: enables, RCA PMID:30358795
- RPB9: enables, IEA; RCA PMID:30358795
- RPC10: enables, IDA PMID:1748681; IEA; RCA PMID:30358795
- RPC11: enables, IEA; RCA PMID:30358795
- RPD3: enables, RCA PMID:30358795
- RPE1: enables, RCA PMID:30358795
- RPH1: enables, RCA PMID:30358795
- RPL37A: enables, RCA PMID:30358795
- RPL37B: enables, RCA PMID:30358795
- RPL40A: enables, RCA PMID:30358795
- RPL40B (ubiquitin-60S ribosomal protein eL40 RPL40B fusion protein): enables, RCA PMID:30358795
- RPL42A: enables, RCA PMID:30358795
- RPL42B: enables, RCA PMID:30358795
- RPL43B: enables, RCA PMID:30358795
- RPN11: enables, RCA PMID:30358795
- RPO21: enables, RCA PMID:30358795
- RPO31 (DNA-directed RNA polymerase III core subunit RPO31): enables, RCA PMID:30358795
- RPR2: enables, RCA PMID:30358795
- RPS26A: enables, RCA PMID:30358795
- RPS26B: enables, RCA PMID:30358795
- RPS27A: enables, RCA PMID:30358795
- RPS27B: enables, RCA PMID:30358795
- RPS29A: enables, IEA; IBA; RCA PMID:30358795
- RPS29B: enables, IEA; IBA; RCA PMID:30358795
- RPS31: enables, RCA PMID:30358795
- RQT4: enables, IEA; RCA PMID:30358795
- RRI1: enables, RCA PMID:30358795
- RRN7: enables, RCA PMID:30358795
- RRP6: enables, RCA PMID:30358795
- RSC3: enables, IEA; RCA PMID:30358795
- RSC30: enables, IEA; RCA PMID:30358795
- RSC8: enables, IEA; RCA PMID:30358795
- RSF2: enables, IEA; RCA PMID:30358795
- RTC1 (Rtc1p): enables, RCA PMID:30358795
- RTC6: enables, IDA PMID:38493895; RCA PMID:30358795
- RTR1 (RNA polymerase II subunit B1 CTD phosphatase RTR1): enables, RCA PMID:30358795
- RTR2 (putative protein-serine/threonine phosphatase): enables, RCA PMID:30358795
- RTS2: enables, IEA; RCA PMID:30358795
- SAD1: enables, IEA; RCA PMID:30358795
- SAM4: enables, RCA PMID:30358795
- SAN1: enables, RCA PMID:30358795
- SAS2: enables, RCA PMID:30358795
- SAS3: enables, RCA PMID:30358795
- SCJ1: enables, RCA PMID:30358795
- SCS7: enables, IDA PMID:26515067
- SDD3 (Sdd3p): enables, RCA PMID:30358795
- SDD4: enables, IEA; RCA PMID:30358795
- SEA4: enables, RCA PMID:30358795
- SEC23: enables, IEA; RCA PMID:30358795
- SEC24: enables, IEA; IBA; RCA PMID:30358795
- SEF1: enables, IEA; RCA PMID:30358795
- SET1: enables, RCA PMID:30358795
- SET2 (histone methyltransferase SET2): enables, RCA PMID:30358795
- SET3: enables, RCA PMID:30358795
- SET4: enables, RCA PMID:30358795
- SET5: enables, RCA PMID:30358795
- SET6: enables, RCA PMID:30358795
- SFA1: enables, IEA; IBA; RCA PMID:30358795
- SFB2: enables, IEA; IBA; RCA PMID:30358795
- SFB3: enables, IEA; IBA; RCA PMID:30358795
- SFP1: enables, RCA PMID:30358795
- SGF11: enables, IEA; RCA PMID:30358795
- SGF73 (deubiquitination module subunit SGF73): enables, RCA PMID:30358795
- SGS1: enables, RCA PMID:30358795
- SIP4: enables, IEA; RCA PMID:30358795
- SIR2: enables, RCA PMID:30358795
- SIZ1: enables, IEA; RCA PMID:30358795
- SLU7: enables, IEA; RCA PMID:30358795
- SLX1: enables, RCA PMID:30358795
- SLX8: enables, RCA PMID:30358795
- SNM1: enables, RCA PMID:30358795
- SNT2: enables, RCA PMID:30358795
- SNU23: enables, RCA PMID:30358795
- SOD1: enables, RCA PMID:30358795
- SOR1: enables, IEA; RCA PMID:30358795
- SOR2: enables, IEA; RCA PMID:30358795
- SPP1: enables, RCA PMID:30358795
- SPS18: enables, RCA PMID:30358795
- SPT10: enables, RCA PMID:30358795
- SPT4: enables, IEA; RCA PMID:30358795
- SRD1 (Srd1p): enables, IEA; RCA PMID:30358795
- SSL1: enables, IEA; RCA PMID:30358795
- SSM4: enables, IEA; RCA PMID:30358795
- STB4: enables, IEA; RCA PMID:30358795
- STB5: enables, IEA; RCA PMID:30358795
- STE23: enables, RCA PMID:30358795
- STE24 (zinc metalloprotease): enables, RCA PMID:30358795
- STP1: enables, RCA PMID:30358795
- STP2 (Stp2p): enables, RCA PMID:30358795
- STP3 (Stp3p): enables, RCA PMID:30358795
- STP4: enables, RCA PMID:30358795
- SUA7: enables, RCA PMID:30358795
- SUI3 (translation initiation factor eIF2 subunit beta): enables, RCA PMID:30358795
- SWF1: enables, RCA PMID:30358795
- SWI1: enables, RCA PMID:30358795
- SWI5: enables, RCA PMID:30358795
- TAD1: enables, RCA PMID:30358795
- TAD2: enables, IEA; RCA PMID:30358795
- TAD3: enables, RCA PMID:30358795
- TAF1: enables, RCA PMID:30358795
- TBS1: enables, IEA; RCA PMID:30358795
- TDA9: enables, RCA PMID:30358795
- TEA1: enables, IEA; RCA PMID:30358795
- TFA1: enables, RCA PMID:30358795
- TFB3: enables, RCA PMID:30358795
- TFB4: enables, RCA PMID:30358795
- TFC8: enables, RCA PMID:30358795
- THI2: enables, IEA; RCA PMID:30358795
- THS1: enables, RCA PMID:30358795
- TIF35: enables, RCA PMID:30358795
- TIF5: enables, RCA PMID:30358795
- TIM10: enables, RCA PMID:30358795
- TIM12: enables, RCA PMID:30358795
- TIM13: enables, RCA PMID:30358795
- TIM8: enables, RCA PMID:30358795
- TIM9: enables, RCA PMID:30358795
- TIS11: enables, RCA PMID:30358795
- TMA108: enables, IEA; RCA PMID:30358795
- TMA46: enables, RCA PMID:30358795
- TMC1: enables, IEA; RCA PMID:30358795
- TOG1: enables, IEA; RCA PMID:30358795
- TRM1: enables, RCA PMID:30358795
- TRM112: enables, RCA PMID:30358795
- TRM13: enables, RCA PMID:30358795
- TRZ1: enables, RCA PMID:30358795
- TUL1 (ubiquitin-protein ligase TUL1): enables, IEA; RCA PMID:30358795
- UBA2: enables, RCA PMID:30358795
- UBA3: enables, RCA PMID:30358795
- UBA4: enables, RCA PMID:30358795
- UBP1: enables, RCA PMID:30358795
- UBP10: enables, RCA PMID:30358795
- UBP11: enables, RCA PMID:30358795
- UBP13: enables, RCA PMID:30358795
- UBP14: enables, IEA; RCA PMID:30358795
- UBP5: enables, RCA PMID:30358795
- UBP7: enables, RCA PMID:30358795
- UBP8: enables, IEA; RCA PMID:30358795
- UBP9: enables, RCA PMID:30358795
- UBR1: enables, IEA; RCA PMID:30358795
- UBR2: enables, IEA; RCA PMID:30358795
- UGA3: enables, IEA; RCA PMID:30358795
- ULS1: enables, RCA PMID:30358795
- UME6: enables, IEA; RCA PMID:30358795
- UPC2: enables, IEA; RCA PMID:30358795
- URA4: enables, RCA PMID:30358795
- URC2: enables, IEA; RCA PMID:30358795
- USV1: enables, RCA PMID:30358795
- UTP23: enables, RCA PMID:30358795
- VFA1 (Vfa1p): enables, RCA PMID:30358795
- VID22: enables, RCA PMID:30358795
- VMS1 (Vms1p): enables, RCA PMID:30358795
- VPS27: enables, RCA PMID:30358795
- VPS36: enables, RCA PMID:30358795
- VPS70: enables, RCA PMID:30358795
- VPS71: enables, RCA PMID:30358795
- VPS8 (CORVET complex membrane-binding subunit VPS8): enables, RCA PMID:30358795
- WSS1: enables, RCA PMID:30358795
- XDJ1: enables, RCA PMID:30358795
- XYL2: enables, IEA; RCA PMID:30358795
- YBL005W-B: enables, RCA PMID:30358795
- YBL029C-A (uncharacterized protein): enables, RCA PMID:30358795
- YBL100W-B: enables, RCA PMID:30358795
- YBR012W-B: enables, RCA PMID:30358795
- YBR062C: enables, RCA PMID:30358795
- YBR242W: enables, RCA PMID:30358795
- YCL019W: enables, RCA PMID:30358795
- YCR087C-A: enables, RCA PMID:30358795
- YCR090C: enables, IBA
- YDJ1: enables, RCA PMID:30358795
- YDR034C-D: enables, RCA PMID:30358795
- YDR098C-B (gag-pol fusion protein): enables, RCA PMID:30358795
- YDR210C-D (gag-pol fusion protein): enables, RCA PMID:30358795
- YDR210W-B: enables, RCA PMID:30358795
- YDR261C-D: enables, RCA PMID:30358795
- YDR261W-B: enables, RCA PMID:30358795
- YDR316W-B: enables, RCA PMID:30358795
- YDR365W-B: enables, RCA PMID:30358795
- YDR415C (putative aminopeptidase): enables, RCA PMID:30358795
- YER137C: enables, IEA; RCA PMID:30358795
- YER138C: enables, RCA PMID:30358795
- YER160C: enables, RCA PMID:30358795
- YFL002W-A: enables, RCA PMID:30358795
- YFR018C: enables, IBA; RCA PMID:30358795
- YGK1: enables, RCA PMID:30358795
- YGR027W-B: enables, RCA PMID:30358795
- YGR038C-B: enables, RCA PMID:30358795
- YGR067C: enables, RCA PMID:30358795
- YGR109W-A (gag protein): enables, IEA; RCA PMID:30358795
- YGR109W-B (gag-pol fusion protein): enables, IEA; RCA PMID:30358795
- YGR161C-D: enables, RCA PMID:30358795
- YGR161W-B (gag-pol fusion protein): enables, RCA PMID:30358795
- YHC1: enables, IEA; RCA PMID:30358795
- YHL009W-A: enables, RCA PMID:30358795
- YHL009W-B: enables, RCA PMID:30358795
- YHR020W: enables, RCA PMID:30358795
- YHR214C-B: enables, RCA PMID:30358795
- YIL082W-A: enables, IEA; RCA PMID:30358795
- YIL108W: enables, RCA PMID:30358795
- YJL113W: enables, RCA PMID:30358795
- YJL114W (gag protein): enables, RCA PMID:30358795
- YJL206C: enables, IEA; RCA PMID:30358795
- YJL213W: enables, RCA PMID:30358795
- YJR027W: enables, RCA PMID:30358795
- YJR029W: enables, RCA PMID:30358795
- YKE4: enables, RCA PMID:30358795
- YKL222C: enables, IEA; RCA PMID:30358795
- YLL054C: enables, IEA; RCA PMID:30358795
- YLR035C-A: enables, RCA PMID:30358795
- YLR157C-B: enables, RCA PMID:30358795
- YLR227W-B: enables, RCA PMID:30358795
- YLR278C: enables, IEA; RCA PMID:30358795
- YLR410W-B: enables, RCA PMID:30358795
- YME1: enables, RCA PMID:30358795
- YML039W: enables, RCA PMID:30358795
- YML045W: enables, RCA PMID:30358795
- YMR045C: enables, RCA PMID:30358795
- YMR050C: enables, RCA PMID:30358795
- YMR321C: enables, RCA PMID:30358795
- YNG1: enables, RCA PMID:30358795
- YNG2: enables, RCA PMID:30358795
- YNL040W: enables, RCA PMID:30358795
- YNL054W-B: enables, RCA PMID:30358795
- YNL284C-B: enables, RCA PMID:30358795
- YOL057W: enables, RCA PMID:30358795
- YOL103W-B: enables, RCA PMID:30358795
- YOR142W-B: enables, RCA PMID:30358795
- YOR192C-B: enables, RCA PMID:30358795
- YOR343W-B: enables, RCA PMID:30358795
- YOR387C: enables, RCA PMID:30358795
- YPK9 (putative acid anhydride hydrolase): enables, IDA PMID:22361905; IDA PMID:23202360
- YPL257W-B: enables, RCA PMID:30358795
- YPR015C: enables, RCA PMID:30358795
- YPR137C-B: enables, RCA PMID:30358795
- YPR158C-D (gag-pol fusion protein): enables, RCA PMID:30358795
- YPR158W-B: enables, RCA PMID:30358795
- YPR196W: enables, IEA; RCA PMID:30358795
- YRM1: enables, IEA; RCA PMID:30358795
- YRR1: enables, IEA; RCA PMID:30358795
- YSH1: enables, RCA PMID:30358795
- YTA12: enables, IEA; RCA PMID:30358795
- YTH1: enables, RCA PMID:30358795
- ZAP1: enables, IDA PMID:14517251; IDA PMID:16720702; IMP PMID:16720702; IEA; 1 more
- ZIM17: enables, IEA; RCA PMID:30358795
- ZNF1: enables, IEA; RCA PMID:30358795
- ZNG1: enables, IBA
- ZPR1: enables, IEA; RCA PMID:30358795
- ZPS1: enables, IBA; RCA PMID:30358795
- ZRC1: enables, RCA PMID:30358795
- ZRG17: enables, RCA PMID:30358795
- ZRT1: enables, RCA PMID:30358795
- ZRT2: enables, RCA PMID:30358795
- ZRT3: enables, RCA PMID:30358795

Genes annotated directly: enables, IEA (7):
ZTA1, WAR1, SUT2, YIL082W, SUT1, MAL63, COQ4

Identifier: GO:0008270
Synonyms: zinc binding; Zn binding
Parent terms: is a transition metal ion binding
